Organism: Homo sapiens
Source: Harmonizome dataset CTD Gene-Chemical Interactions
Set type: chemical
Association: gene-chemical associations by manual literature curation
Measurement: association by literature curation

Genes (50):
- ICAM1 (intercellular adhesion molecule 1)
- ALDH1A1 (aldehyde dehydrogenase 1 family member A1)
- PARK7 (Parkinsonism associated deglycase)
- HMOX1 (heme oxygenase 1)
- TPI1 (triosephosphate isomerase 1)
- PSME1 (proteasome activator subunit 1)
- SORD (sorbitol dehydrogenase)
- NFE2L2 (NFE2 like bZIP transcription factor 2)
- ALAD (aminolevulinate dehydratase)
- PSMC4 (proteasome 26S subunit, ATPase 4)
- ARG1 (arginase 1)
- UPB1 (beta-ureidopropionase 1)
- SOD1 (superoxide dismutase 1)
- GAMT (guanidinoacetate N-methyltransferase)
- GPT (glutamic--pyruvic transaminase)
- RGN (regucalcin)
- UGDH (UDP-glucose 6-dehydrogenase)
- IDH1 (isocitrate dehydrogenase (NADP(+)) 1)
- ALDH2 (aldehyde dehydrogenase 2 family member)
- RIDA (reactive intermediate imine deaminase A)
- FAH (fumarylacetoacetate hydrolase)
- CXCL8 (C-X-C motif chemokine ligand 8)
- HSPA8 (heat shock protein family A (Hsp70) member 8)
- FABP1 (fatty acid binding protein 1)
- MAPK14 (mitogen-activated protein kinase 14)
- PEBP1 (phosphatidylethanolamine binding protein 1)
- DDT (D-dopachrome tautomerase)
- GSTM1 (glutathione S-transferase mu 1)
- NQO1 (NAD(P)H quinone dehydrogenase 1)
- GNMT (glycine N-methyltransferase)
- SULT1B1 (sulfotransferase family 1B member 1)
- GHRHR (growth hormone releasing hormone receptor)
- PSMC3 (proteasome 26S subunit, ATPase 3)
- PGK1 (phosphoglycerate kinase 1)
- GLUD1 (glutamate dehydrogenase 1)
- ALB (albumin)
- HBB (hemoglobin subunit beta)
- ALDH9A1 (aldehyde dehydrogenase 9 family member A1)
- FABP7 (fatty acid binding protein 7)
- MIF (macrophage migration inhibitory factor)
- GSTM2 (glutathione S-transferase mu 2)
- CA3 (carbonic anhydrase 3)
- SELENBP1 (selenium binding protein 1)
- PRDX6 (peroxiredoxin 6)
- HSPA1A (heat shock protein family A (Hsp70) member 1A)
- TPM1 (tropomyosin 1)
- CYP1A1 (cytochrome P450 family 1 subfamily A member 1)
- KLC3 (kinesin light chain 3)
- GCLC (glutamate-cysteine ligase catalytic subunit)
- GPD1 (glycerol-3-phosphate dehydrogenase 1)

Gene set: bromobenzene
The simplest member of the class of bromobenzenes, that is benzene in which a single hydrogen has been substituted by a bromine. A liquid at room temperature (m.p. -30degreeC; b.p.760 156degreeC), it is used as a solvent, particularly for large-scale crystallisations, and for the introduction of phenyl groups in organic synthesis. (Chemical Entities of Biological Interest Ontology, CHEBI_3179)
Link: http://ctdbase.org/detail.go?type=chem&acc=C032036
